microRNA set: Syt16
Species: Mus musculus
Database: miEAA, miRTarBase mature

microRNAs (1):
- mmu-miR-425-5p
